microRNA set: tRNA-uridine aminocarboxypropyltransferase activity (GO:0016432)
Species: Mus musculus
Database: miEAA, GO Annotations indirect mature

microRNAs (2):
mmu-miR-139-5p mmu-miR-5135
